GO term: protein-arginine omega-N asymmetric methyltransferase activity
Species: Sus scrofa
Database: Gene Ontology annotations
Description: Catalysis of the addition of a second methyl group to methylated peptidyl-arginine. Methylation is on the same terminal nitrogen (omega nitrogen) residue that was previously methylated, resulting in asymmetrical peptidyl-N(omega),N(omega)-dimethylated arginine residues.
Identifier: GO:0035242
Synonyms: protein arginine omega-N asymmetric methylase activity; protein arginine omega-N asymmetric methyltransferase activity
Parent terms: is a protein-arginine N-methyltransferase activity
Aspect: molecular function
Evidence codes: IBA biological aspect of ancestor; IEA electronic annotation

Genes annotated directly (2):
- PRMT1 (protein arginine methyltransferase 1): enables, IEA; IBA
- PRMT8 (protein arginine methyltransferase 8): enables, IEA; IBA

Genes annotated directly: enables, IEA (6):
- CARM1 (coactivator associated arginine methyltransferase 1)
- LOC106509183 (histone-arginine methyltransferase CARM1-like)
- METTL23 (methyltransferase like 23)
- PRMT2 (protein arginine methyltransferase 2)
- PRMT3 (protein arginine methyltransferase 3)
- PRMT6 (protein arginine methyltransferase 6)
